Organism: Homo sapiens
Source: miEAA, GO Annotations indirect mature

microRNAs (3):
hsa-miR-1-3p, hsa-miR-335-5p, hsa-miR-7-5p

microRNA set: temperature-gated cation channel activity (GO:0097604)
